Disease: trichotillomania
Species: Danio rerio
Database: Alliance of Genome Resources disease annotations
Description: An impulse control disorder that involves the uncontrollable plucking of ones hair.
Identifier: DOID:0050587
Synonyms: trichotillomanias; TTM
Parent terms: is a impulse control disorder
Evidence codes: IEA electronic annotation

Associated genes (2):
- hoxb8a (homeobox B8a): implicated via orthology, IEA based on Hoxb8 (Mmu)
- hoxb8b (homeobox B8b): implicated via orthology, IEA based on Hoxb8 (Mmu)
